# ASB7

Organism: Homo sapiens
Source: miEAA, NPInter mature

microRNAs (12):
hsa-miR-3174, hsa-miR-4282, hsa-miR-495-3p, hsa-miR-498-5p, hsa-miR-548c-3p, hsa-miR-548m, hsa-miR-548t-5p, hsa-miR-5688, hsa-miR-605-5p, hsa-miR-641, hsa-miR-760, hsa-miR-888-3p
